HMDB Metabolites of Enzymes
Organism: Homo sapiens
Source: Harmonizome
Biomolecular interactions between metabolites and proteins, such as processing enzymes, curated from literature

p-Octopamine: ADRA2A, ADRA2B
Adrenosterone: HSD11B1, HSD11B2
  A 3-hydroxy steroid that has formula C19H24O3. (Chemical Entities of Biological Interest Ontology, CHEBI_2495)
Bexarotene: CYP2C9, CYP3A4, RXRA, RXRB, RXRG
Rolitetracycline: CYP3A4
  A derivative of tetracycline in which the amide function is substituted with a pyrrolidinomethyl group. (Chemical Entities of Biological Interest Ontology, CHEBI_63334)
16b-Hydroxyestrone: HSD17B1, HSD17B12, HSD17B2, HSD17B6, HSD17B7, HSD17B8
Cholest-5-ene: CYP7B1
  A cholestanoid that has formula C27H46. (Chemical Entities of Biological Interest Ontology, CHEBI_28810)
Cortisone acetate: CYP3A4
  A corticosteroid hormone that has formula C23H30O6. (Chemical Entities of Biological Interest Ontology, CHEBI_3897)
SAICAR: ADSL, PAICS
  A 1-(phosphoribosyl)imidazolecarboxamide resulting from the formal condesation of the darboxy group of 5-amino-1-(5-O-phosphono-beta-D-ribofuranosyl)-1H-imidazole-4-carboxylic acid with the amino group of L-aspartic acid. (Chemical Entities of Biological Interest Ontology, CHEBI_18319)
Cobinamide: MMAB
  A cobalt-corrinoid hexaamide that has formula C48H72CoN11O8. (Chemical Entities of Biological Interest Ontology, CHEBI_28956)
Kynurenic acid: KYAT1, KYAT3
  A quinolinemonocarboxylic acid that is quinoline-2-carboxylic acid substituted by a hydroxy group at C-4. (Chemical Entities of Biological Interest Ontology, CHEBI_18344)
Epiandrosterone: CYP7B1
  A 3beta-hydroxy steroid that is (5alpha)-androstane substituted by a beta-hydroxy group at position 3 and an oxo group at position 17. (Chemical Entities of Biological Interest Ontology, CHEBI_541975)
Maltotriose: AMY2B
  A maltotriose trisaccharide in which the glucose residue at the reducing end is in the aldehydo open-chain form. (Chemical Entities of Biological Interest Ontology, CHEBI_61993)
Metanephrine: COMT, MAOA, MAOB
Phenmetrazine: SLC6A2, SLC6A3
Superoxide: CAT, SOD1, SOD2, SOD3
  An oxygen radical that has formula O2. (Chemical Entities of Biological Interest Ontology, CHEBI_18421)
5-Aminoimidazole ribonucleotide: GART, PAICS
N-palmitoyl-phosphoethanolamine: PLAAT2
Lucanthone: APEX1, TOP2A
  A thioxanthen-9-one compound having a methyl substituent at the 1-position and a 2-[(diethylamino)ethyl]amino substituent at the 4-position. Formerly used for the treatment of schistosomiasis. It is a prodrug, being metabolised to hycanthone. (Chemical Entities of Biological Interest Ontology, CHEBI_51052)
Cyclizine: CYP2C9, HRH1, SULT1E1
Methoxamine: ADRA1A, ADRA1B
CL(20:4(8Z,11Z,14Z,17Z)/20:3(8Z,11Z,14Z)/18:2(9Z,12Z)/16:1(9Z)): APOH, CRLS1, LCLAT1
3a,7a,12a-Trihydroxy-5b-cholestanoyl-CoA: ACAD8, RDH13, SLC27A5
Arsenic: AS3MT, GET3
  A pnictogen that has formula As. (Chemical Entities of Biological Interest Ontology, CHEBI_27563)
Clindamycin: CYP3A4
  A carbohydrate-containing antibiotic that is the semisynthetic derivative of lincomycin, a natural antibiotic. (Chemical Entities of Biological Interest Ontology, CHEBI_3745)
Anisotropine Methylbromide: CHRM1, CHRM2, CHRM3
  A quaternary ammonium salt resulting from the reaction of the amino group of anisotropine with methyl bromide. (Chemical Entities of Biological Interest Ontology, CHEBI_2739)
Benzoic acid: ACYP1, ACYP2, CES1, CES2, CES5A, LIPA
  A compound comprising a benzene ring core carrying a carboxylic acid substituent. (Chemical Entities of Biological Interest Ontology, CHEBI_30746)
PPPi: MMAB, PTS
CDP-DG(16:0/18:2(9Z,12Z)): CDIPT, CDS1, CDS2, PGS1
Levamisole: ALPG
PG(18:3(9Z,12Z,15Z)/18:2(9Z,12Z)): LPGAT1
